ARID3B (AT-rich interaction domain 3B)
Homo sapiens, ChEA3 tissue library, cervix

Content: genes co-expressed with the factor in samples of this tissue

Co-expressed genes (300):
MLIP APOBEC3F LRRC8B RP11-497H16.7 PLD5 SLC8A1 RP11-52B19.10 GATM MPEG1 ZNF876P MT1X LAT PAQR7 NSFL1C SYNJ2BP-COX16 ZNF536 PRICKLE1 TSPAN33 DNAAF4 AMY1B KCNJ4 ZNRF1 PPP2R2D LASP1NB CYP4F22
RP11-344E13.1 SMIM26 TP53TG3 RNF2 BRI3BP CRISP3 ZNF718 RP11-146E13.5 HHIP IFNAR2 MICE PDXDC2P SASH3 CHMP4A AC090774.2 VENTX TPRG1 MAL FRRS1L ROCK1 ADIPOQ FAM107A CCDC146 AMY1A GRPR
ASRGL1 ZBTB46 TZMP1 ENHO TAF12 ADH1B MYADM HOXB4 ZNF608 TMEM191C C10orf143 HOXB2 RPL23AP11 SPEM1 FLVCR2 LBX2 ANG DGAT2 RP11-643G16.4 PIK3R6 ZFP92 TTC6 SPECC1L-ADORA2A SAA2 ZNF883
TPST2 RPL23AP53 TMEM144 SLC16A12 RP11-166B2.1 TIE1 NDP NBDY RHEX ERICH3 HYDIN MEF2C RP11-291L22.9 DNAJB13 FAM110A SEPTIN3 SCNN1G ZNF773 HERC2P4 KCNQ2 CHMP6 GPAA1P2 RP11-318K12.3 AC025335.1 DGCR5
IRAK3 HSD17B13 SMIM8 DTNB RGS5 AC027612.6 RP11-551L14.8 KIAA0040 FGF11 TCTN2 AAMDC TSGA13 SLC22A31 BACH2 SLC25A51 HSD11B2 FABP5 NPIPA8 SMIM31 SEMA6B ACMSD RP11-241I20.4 LINC01347 RP11-295P9.13 TP53TG3D
CUBN CC2D2B CYP4F12 RP11-756A22.7 AC244489.1 RP1-37E16.12 BRWD1P2 AGAP9 XKR5 NKD1 CHST6 ITGAL DCDC1 SVIL2P BEAN1 FAM161B CH17-13I23.3 AC027682.1 HSPE1P10 RP1-283E3.4 TMEM191A TRGV3 ANKRD6 RP11-106M3.2 TUBBP5
ZNF813 PLP1 HLA-J CDC42EP3 AC093642.5 LRRC4B ANKRD20A5P AC000095.12 RP11-434D12.1 PIGBOS1 SMPDL3B SPAAR RP11-402P6.9 RP11-506B6.7 KCNN3 MISFA AC097374.2 GRIK3 CSNK1G1 GTF2IP7 CLCA4 IL9R TGFBR3L RP4-614O4.11 SRD5A3
TCAF2P1 ATP6V0E2 RP11-111F5.5 MED4 RP13-726E6.2 RHOXF1P1 RRN3P2 BTNL10P ELMO1 VN1R40P RP11-480I12.9 NOS2 NRG2 RPS9P1 NOL12 RAET1L CXXC4 SERHL2 ZNF154 UGT2B17 TAL1 CTTNBP2NL ST3GAL1P1 DRC11L ADAMTS7P4
LA16C-60H5.7 HSPA12B CA7 UGT2B7 RP11-794P6.2 SRP54-AS1 SAA1 RP11-456N14.6 KRTAP5-2 CCM2L RAB6C-AS1 C11orf97 SELENON GJB4 RP11-104G3.2 CTD-2575K13.6 LINC00674 VASH1 DUXAP8 STK4 TIRAP RP11-6L6.2 RPS10P2 NT5C1B PCTP
CSNK2A3 RPTN TMEM191B ZP3RP TUBA3E RP11-478C6.2 SPTLC1P1 TNNI3K RP13-608F4.5 SPDYE15 ZC3H6 CYP4F25P TRAC RPS4Y1 ACYP2 KCNK4 WASHC2FP DUSP19 MRPS31 RP11-81A22.5 RP11-15B24.5 COX20 ELOA HOATZ RP11-204M4.2
STAB2 CYP4F35P HDAC9 TAC4 ANTXRL TBC1D14 CD177 AP003419.11 FAM182B IFITM4P RP11-1277A3.2 RP11-505K9.4 RP11-123K3.4 MBL1P GHRL SCEL CHST4 TBC1D26 C1QTNF9B OR8B10P ZNF702P DIP2C-AS1 RPL23AP1 BMS1P7 CCL27
KCNC2 VPS11 FAM153B MYCL FAM90A1 SNUPN CAPN5 SPDYE12 RP11-77K12.5 TMEM61 RP11-467J12.4 TMEM265 BLNK SRD5A2 PPP1R3A NAA60 RP13-33H18.1 AC098826.5 SMIM10L2A SIGLEC22P ADIRF RP3-465N24.5 RP11-1223D19.2 NRN1L LCE3D
